# CCR4-NOT complex

Organism: Nakaseomyces glabratus CBS 138
Source: Gene Ontology annotations
Aspect: cellular component
Evidence codes: IEA electronic annotation

The Ccr4-Not complex is an eukaryotically conserved deadenylase that can initiate cytoplasmic mRNA decay, and reduce translation by releasing poly(A)-binding protein (Pab1/PABPC1). Ccr4-Not contains seven core subunits, including two poly(A)-specific exonucleases, Ccr4/CNOT6/CNOT6L and Caf1/Pop2/CNOT7/CNOT8.

Genes annotated directly: part of, IEA (7):
- CAGL0E00451g
- CAGL0H06149g
- CAGL0I03388g
- CAGL0J03102g
- CAGL0L01001g
- CAGL0M03553g
- POP2 (CCR4-NOT core DEDD family RNase subunit POP2)

Identifier: GO:0030014
Parent terms: is a intracellular protein-containing complex
